Organism: Homo sapiens
Source: Gene Ontology annotations
Aspect: biological process
Evidence codes: IMP mutant phenotype

Genes annotated directly (1):
- FOXF1 (forkhead box F1): involved in, IMP PMID:19500772

GO term: embryonic ectodermal digestive tract morphogenesis
The process, occurring during the embryonic phase, by which the anatomical structures of the ectodermal digestive tract are generated and organized.
Identifier: GO:0048613
Parent terms: is a embryonic morphogenesis; part of embryonic digestive tract morphogenesis; part of ectodermal digestive tract morphogenesis; part of embryonic ectodermal digestive tract development
